microRNA set: detection of calcium ion (GO:0005513)
Species: Homo sapiens
Database: miEAA, GO Annotations indirect mature

microRNAs (401):
hsa-miR-1185-5p, hsa-miR-1180-5p, hsa-miR-106a-5p, hsa-miR-570-3p, hsa-miR-6727-3p, hsa-miR-4295, hsa-miR-4711-5p, hsa-miR-4304, hsa-miR-19b-1-5p, hsa-miR-6715b-3p, hsa-miR-634, hsa-miR-4700-3p, hsa-miR-4742-3p, hsa-miR-4279, hsa-miR-548ar-3p, hsa-miR-4441, hsa-miR-655-3p, hsa-miR-6743-5p, hsa-miR-520g-5p, hsa-miR-6862-5p, hsa-miR-548aw, hsa-miR-5089-5p, hsa-let-7c-5p, hsa-miR-3978, hsa-miR-1246,
hsa-miR-4638-5p, hsa-miR-3156-5p, hsa-miR-320a-3p, hsa-miR-3123, hsa-miR-8055, hsa-miR-29b-3p, hsa-miR-7-5p, hsa-miR-4324, hsa-miR-211-3p, hsa-miR-29a-3p, hsa-miR-6861-5p, hsa-miR-3679-5p, hsa-miR-378a-5p, hsa-miR-135b-5p, hsa-miR-575, hsa-miR-4676-5p, hsa-miR-1269a, hsa-miR-519b-5p, hsa-miR-3136-5p, hsa-miR-1825, hsa-miR-421, hsa-miR-6790-3p, hsa-miR-518d-5p, hsa-miR-5683, hsa-miR-502-5p,
hsa-miR-4770, hsa-miR-1231, hsa-miR-664a-3p, hsa-miR-1237-5p, hsa-miR-3074-3p, hsa-miR-548ag, hsa-miR-6793-3p, hsa-miR-129-5p, hsa-miR-6832-3p, hsa-miR-1250-3p, hsa-miR-6721-5p, hsa-miR-19b-3p, hsa-miR-4696, hsa-miR-589-3p, hsa-miR-4500, hsa-miR-4760-3p, hsa-miR-512-3p, hsa-miR-4711-3p, hsa-miR-4783-5p, hsa-miR-374c-5p, hsa-miR-31-5p, hsa-miR-583, hsa-miR-585-5p, hsa-miR-4773, hsa-miR-4311,
hsa-miR-6873-5p, hsa-miR-511-3p, hsa-miR-301a-3p, hsa-miR-432-5p, hsa-miR-940, hsa-miR-4453, hsa-miR-301b-3p, hsa-miR-98-5p, hsa-miR-19b-2-5p, hsa-miR-1972, hsa-miR-1304-5p, hsa-miR-19a-3p, hsa-miR-8064, hsa-miR-192-5p, hsa-miR-185-5p, hsa-miR-548f-3p, hsa-miR-1294, hsa-miR-4433b-3p, hsa-miR-520b-3p, hsa-miR-4793-3p, hsa-miR-6826-3p, hsa-miR-5187-5p, hsa-miR-17-5p, hsa-miR-6729-5p, hsa-miR-4662a-3p,
hsa-miR-4439, hsa-miR-6834-5p, hsa-miR-4433a-3p, hsa-miR-522-5p, hsa-miR-548aj-5p, hsa-miR-3130-3p, hsa-miR-4480, hsa-miR-1245b-5p, hsa-miR-548g-5p, hsa-miR-6504-3p, hsa-miR-6077, hsa-miR-519c-5p, hsa-miR-373-3p, hsa-miR-1290, hsa-miR-6884-3p, hsa-miR-6841-3p, hsa-miR-3649, hsa-miR-6088, hsa-miR-1914-3p, hsa-miR-486-3p, hsa-miR-4428, hsa-miR-5011-5p, hsa-miR-142-3p, hsa-miR-6728-5p, hsa-miR-4729,
hsa-miR-5580-3p, hsa-miR-539-5p, hsa-miR-6821-3p, hsa-miR-620, hsa-miR-6832-5p, hsa-miR-4791, hsa-miR-215-5p, hsa-miR-454-3p, hsa-miR-8058, hsa-miR-7851-3p, hsa-miR-93-5p, hsa-miR-4529-3p, hsa-miR-493-5p, hsa-miR-4446-5p, hsa-miR-4709-3p, hsa-miR-619-3p, hsa-miR-505-3p, hsa-miR-4524a-3p, hsa-miR-4671-3p, hsa-miR-382-3p, hsa-miR-518e-5p, hsa-miR-1468-3p, hsa-miR-372-3p, hsa-miR-130a-3p, hsa-miR-4280,
hsa-miR-423-5p, hsa-miR-6808-5p, hsa-miR-4260, hsa-miR-4649-5p, hsa-miR-27b-3p, hsa-miR-664b-3p, hsa-miR-3666, hsa-miR-4736, hsa-miR-7112-3p, hsa-miR-6124, hsa-miR-19a-5p, hsa-miR-302d-3p, hsa-miR-548x-5p, hsa-miR-4458, hsa-miR-17-3p, hsa-miR-6756-3p, hsa-miR-302c-5p, hsa-miR-1911-5p, hsa-miR-4514, hsa-miR-613, hsa-miR-6846-5p, hsa-miR-3659, hsa-miR-4659a-3p, hsa-miR-5589-5p, hsa-miR-20a-3p,
hsa-miR-146b-5p, hsa-miR-4251, hsa-miR-6858-3p, hsa-miR-891b, hsa-miR-548a-3p, hsa-miR-5590-3p, hsa-miR-548e-3p, hsa-miR-155-5p, hsa-miR-5682, hsa-miR-1226-5p, hsa-miR-6734-5p, hsa-miR-143-3p, hsa-miR-4743-3p, hsa-miR-1-3p, hsa-miR-653-5p, hsa-miR-5700, hsa-miR-3185, hsa-miR-335-5p, hsa-miR-3665, hsa-miR-128-3p, hsa-miR-6075, hsa-miR-3194-5p, hsa-miR-4659b-3p, hsa-miR-4270, hsa-miR-490-5p,
hsa-miR-1266-5p, hsa-miR-520e-3p, hsa-miR-106a-3p, hsa-miR-450b-5p, hsa-miR-1324, hsa-miR-890, hsa-miR-206, hsa-miR-6765-5p, hsa-miR-5696, hsa-miR-526a-5p, hsa-miR-7856-5p, hsa-miR-943, hsa-miR-519d-3p, hsa-miR-1827, hsa-miR-4668-5p, hsa-miR-6760-3p, hsa-miR-9500, hsa-miR-3167, hsa-miR-21-3p, hsa-miR-4683, hsa-miR-196a-5p, hsa-miR-541-3p, hsa-miR-6869-5p, hsa-miR-302c-3p, hsa-miR-8485,
hsa-miR-630, hsa-miR-3616-3p, hsa-miR-20a-5p, hsa-miR-142-5p, hsa-miR-3925-5p, hsa-miR-3617-5p, hsa-miR-4644, hsa-miR-4763-3p, hsa-miR-4693-3p, hsa-miR-6875-3p, hsa-miR-526b-3p, hsa-miR-4733-3p, hsa-miR-3622b-5p, hsa-miR-5590-5p, hsa-miR-4538, hsa-miR-190a-5p, hsa-miR-6742-3p, hsa-miR-6776-5p, hsa-miR-648, hsa-miR-1915-5p, hsa-miR-4524b-3p, hsa-miR-4722-3p, hsa-miR-495-5p, hsa-miR-6882-5p, hsa-miR-3201,
hsa-miR-6849-3p, hsa-miR-25-3p, hsa-miR-548f-5p, hsa-miR-4639-5p, hsa-miR-369-3p, hsa-miR-3650, hsa-miR-523-5p, hsa-let-7g-3p, hsa-miR-660-3p, hsa-miR-1227-3p, hsa-miR-4786-3p, hsa-miR-4678, hsa-miR-4306, hsa-miR-520d-3p, hsa-miR-564, hsa-miR-548az-3p, hsa-miR-6770-5p, hsa-miR-4530, hsa-let-7e-5p, hsa-miR-1279, hsa-miR-5194, hsa-miR-4731-5p, hsa-miR-1226-3p, hsa-miR-1276, hsa-miR-3613-3p,
hsa-miR-6807-5p, hsa-miR-518f-5p, hsa-miR-6738-5p, hsa-let-7c-3p, hsa-miR-122-5p, hsa-miR-140-3p, hsa-miR-520a-3p, hsa-miR-4701-3p, hsa-let-7g-5p, hsa-miR-190a-3p, hsa-miR-130b-3p, hsa-let-7i-5p, hsa-miR-6736-5p, hsa-miR-1207-5p, hsa-miR-4802-3p, hsa-miR-3163, hsa-miR-3680-3p, hsa-miR-6893-5p, hsa-miR-520c-3p, hsa-miR-548c-3p, hsa-miR-302a-3p, hsa-miR-764, hsa-miR-548ba, hsa-miR-4307, hsa-miR-5582-3p,
hsa-miR-4777-5p, hsa-miR-6867-5p, hsa-miR-7162-3p, hsa-miR-1976, hsa-miR-552-3p, hsa-miR-4652-3p, hsa-miR-3184-5p, hsa-miR-6887-5p, hsa-miR-1253, hsa-miR-587, hsa-miR-5197-3p, hsa-miR-202-3p, hsa-miR-4650-5p, hsa-miR-1270, hsa-miR-6795-5p, hsa-miR-586, hsa-miR-548ai, hsa-let-7a-5p, hsa-miR-4518, hsa-miR-493-3p, hsa-miR-1909-3p, hsa-miR-598-3p, hsa-miR-507, hsa-miR-340-5p, hsa-miR-4697-5p,
hsa-miR-4679, hsa-miR-196b-5p, hsa-miR-1200, hsa-miR-4316, hsa-miR-6722-3p, hsa-miR-7159-5p, hsa-miR-625-5p, hsa-miR-570-5p, hsa-miR-4488, hsa-let-7b-5p, hsa-miR-6848-5p, hsa-miR-335-3p, hsa-miR-4692, hsa-miR-382-5p, hsa-miR-6791-3p, hsa-miR-3148, hsa-miR-20b-5p, hsa-miR-619-5p, hsa-miR-4253, hsa-miR-4778-3p, hsa-miR-640, hsa-miR-550b-2-5p, hsa-miR-3127-3p, hsa-miR-1262, hsa-miR-548an,
hsa-miR-6747-3p, hsa-miR-6850-3p, hsa-miR-769-3p, hsa-miR-519a-5p, hsa-miR-185-3p, hsa-miR-1208, hsa-miR-106b-5p, hsa-miR-579-3p, hsa-miR-520c-5p, hsa-let-7a-2-3p, hsa-miR-432-3p, hsa-miR-6829-3p, hsa-miR-7151-3p, hsa-miR-1269b, hsa-miR-6792-5p, hsa-miR-876-5p, hsa-miR-4699-3p, hsa-miR-641, hsa-miR-1305, hsa-miR-557, hsa-miR-1193, hsa-miR-5192, hsa-miR-1261, hsa-miR-5589-3p, hsa-miR-302b-3p,
hsa-miR-4677-3p, hsa-miR-29c-3p, hsa-miR-190b-5p, hsa-miR-654-5p, hsa-miR-1292-3p, hsa-miR-34a-5p, hsa-miR-7114-3p, hsa-miR-6871-3p, hsa-miR-3142, hsa-miR-510-5p, hsa-miR-6506-5p, hsa-miR-6783-5p, hsa-miR-302e, hsa-miR-544b, hsa-miR-711, hsa-miR-122b-3p, hsa-miR-5009-5p, hsa-let-7d-5p, hsa-miR-6079, hsa-miR-6505-5p, hsa-let-7f-5p, hsa-miR-6715a-3p, hsa-miR-6754-5p, hsa-miR-595, hsa-miR-4688,
hsa-miR-1180-3p
